Normochromic anemia
Homo sapiens, Human Phenotype Ontology gene annotations

Identifier: HP:0001895
Synonyms: Normochromic anaemia
Parent terms: is a Anemia of inadequate production

Genes with this phenotype in their diseases (39):
- RPS20 (ribosomal protein S20): Diamond-Blackfan anemia (ORPHA:124, occasional)
- RPS26 (ribosomal protein S26): Diamond-Blackfan anemia (ORPHA:124, occasional)
- ASXL1 (ASXL transcriptional regulator 1): Systemic mastocytosis with associated hematologic neoplasm (ORPHA:98849, frequent)
- RPS15A (ribosomal protein S15a): Diamond-Blackfan anemia (ORPHA:124, occasional)
- RPS28 (ribosomal protein S28): Diamond-Blackfan anemia (ORPHA:124, occasional)
- TET2 (tet methylcytosine dioxygenase 2): Myelodysplastic neoplasm with low blasts (ORPHA:98826, occasional); Systemic mastocytosis with associated hematologic neoplasm (ORPHA:98849, frequent); Acquired idiopathic sideroblastic anemia (ORPHA:75564, frequent)
- SCARB2 (scavenger receptor class B member 2): action myoclonus-renal failure syndrome (OMIM:254900, 2/2)
- ABCD4 (ATP binding cassette subfamily D member 4): methylmalonic acidemia with homocystinuria, type cblJ (OMIM:614857, 2/2)
- RPL35 (ribosomal protein L35): Diamond-Blackfan anemia (ORPHA:124, occasional)
- ADA2 (adenosine deaminase 2): Diamond-Blackfan anemia (ORPHA:124, occasional)
- GATA1 (GATA binding protein 1): Diamond-Blackfan anemia (ORPHA:124, occasional)
- RPL35A (ribosomal protein L35a): Diamond-Blackfan anemia (ORPHA:124, occasional)
- RPL8 (ribosomal protein L8): Diamond-Blackfan anemia (ORPHA:124, occasional)
- TSR2 (TSR2 ribosome maturation factor): Diamond-Blackfan anemia (ORPHA:124, occasional)
- RPL27 (ribosomal protein L27): Diamond-Blackfan anemia (ORPHA:124, occasional)
- SRSF2 (serine and arginine rich splicing factor 2): Systemic mastocytosis with associated hematologic neoplasm (ORPHA:98849, frequent)
- RPL26 (ribosomal protein L26): Diamond-Blackfan anemia (ORPHA:124, occasional)
- TREX1 (three prime repair exonuclease 1): Retinal vasculopathy with cerebral leukoencephalopathy and systemic manifestations (ORPHA:247691, frequent)
- RPL11 (ribosomal protein L11): Diamond-Blackfan anemia (ORPHA:124, occasional)
- RPS27 (ribosomal protein S27): Diamond-Blackfan anemia (ORPHA:124, occasional)
- SF3B1 (splicing factor 3b subunit 1): Acquired idiopathic sideroblastic anemia (ORPHA:75564, frequent)
- RPL5 (ribosomal protein L5): Diamond-Blackfan anemia (ORPHA:124, occasional)
- RPS7 (ribosomal protein S7): Diamond-Blackfan anemia (ORPHA:124, occasional)
- UQCRFS1 (ubiquinol-cytochrome c reductase, Rieske iron-sulfur polypeptide 1): mitochondrial complex III deficiency, nuclear type 10 (OMIM:618775, 1/1)
- RPS29 (ribosomal protein S29): Diamond-Blackfan anemia (ORPHA:124, occasional)
- RPS24 (ribosomal protein S24): Diamond-Blackfan anemia (ORPHA:124, occasional)
- LCAT (lecithin-cholesterol acyltransferase): Norum disease (OMIM:245900)
- RPL31 (ribosomal protein L31): Diamond-Blackfan anemia (ORPHA:124, occasional)
- RPL18 (ribosomal protein L18): Diamond-Blackfan anemia (ORPHA:124, occasional)
- RPS17 (ribosomal protein S17): Diamond-Blackfan anemia (ORPHA:124, occasional)
- TPI1 (triosephosphate isomerase 1): triosephosphate isomerase deficiency (OMIM:615512)
- KIT (KIT proto-oncogene, receptor tyrosine kinase): Systemic mastocytosis with associated hematologic neoplasm (ORPHA:98849, frequent)
- RPL9 (ribosomal protein L9): Diamond-Blackfan anemia (ORPHA:124, occasional)
- RPS19 (ribosomal protein S19): Diamond-Blackfan anemia (ORPHA:124, occasional)
- RPS10 (ribosomal protein S10): Diamond-Blackfan anemia (ORPHA:124, occasional)
- ALDOA (aldolase, fructose-bisphosphate A): glycogen storage disease due to aldolase A deficiency (OMIM:611881)
- RPL15 (ribosomal protein L15): Diamond-Blackfan anemia (ORPHA:124, occasional); Diamond-Blackfan anemia 12 (OMIM:615550, 1/1)
- HK1 (hexokinase 1): non-spherocytic hemolytic anemia due to hexokinase deficiency (OMIM:235700)
- HEATR3 (HEAT repeat containing 3): Diamond-Blackfan anemia (ORPHA:124, occasional)
